Gene list: CLPB
Species: Homo sapiens
Database: Enrichr library BioPlex 2017
Set type: proteins that physically interact with the named protein or belong to its complex
Resource: http://bioplex.hms.harvard.edu/

Genes (13):
MTIF2, KIAA1191, GTPBP10, PAG1, MDM2, UCHL3, NAP1L5, SETDB1, EIF5, CLUH, TRIM11, ARFIP1, EXOG
